ZNF692 (zinc finger protein 692)
Homo sapiens, TransmiR v3, ChIP-seq

Level 1: binding at a predicted promoter (63):
- hsa-mir-10523
- hsa-mir-10a
- hsa-mir-12136
- hsa-mir-1229
- hsa-mir-1231
- hsa-mir-1293
- hsa-mir-1302-10
- hsa-mir-1302-2
- hsa-mir-1302-3
- hsa-mir-1302-5
- hsa-mir-1303
- hsa-mir-139
- hsa-mir-150
- hsa-mir-22
- hsa-mir-2355
- hsa-mir-3137
- hsa-mir-3185
- hsa-mir-3192
- hsa-mir-3199-2
- hsa-mir-330
- hsa-mir-3913-1
- hsa-mir-3913-2
- hsa-mir-3935
- hsa-mir-3942
- hsa-mir-4256
- hsa-mir-4310
- hsa-mir-4486
- hsa-mir-4516
- hsa-mir-4520-2
- hsa-mir-4659a
- hsa-mir-4667
- hsa-mir-4669
- hsa-mir-4683
- hsa-mir-4726
- hsa-mir-4734
- hsa-mir-4755
- hsa-mir-4784
- hsa-mir-4793
- hsa-mir-484
- hsa-mir-5189
- hsa-mir-5191
- hsa-mir-5194
- hsa-mir-548e
- hsa-mir-548n
- hsa-mir-548v
- hsa-mir-5687
- hsa-mir-6069
- hsa-mir-607
- hsa-mir-6124
- hsa-mir-613
- hsa-mir-624
- hsa-mir-630
- hsa-mir-6506
- hsa-mir-6721
- hsa-mir-6796
- hsa-mir-6832
- hsa-mir-6833
- hsa-mir-6859-1
- hsa-mir-6859-2
- hsa-mir-6879
- hsa-mir-7109
- hsa-mir-8055
- hsa-mir-9-2

Level 2: binding at a promoter supported by high-throughput data (72):
hsa-let-7i, hsa-mir-1180, hsa-mir-1236, hsa-mir-1244-1, hsa-mir-1909, hsa-mir-218-2, hsa-mir-26b, hsa-mir-30c-1, hsa-mir-30e, hsa-mir-3115, hsa-mir-3127, hsa-mir-3130-2, hsa-mir-3157, hsa-mir-3197, hsa-mir-320e, hsa-mir-33a, hsa-mir-3659, hsa-mir-3662, hsa-mir-3666, hsa-mir-3677, hsa-mir-4254, hsa-mir-4427, hsa-mir-4451, hsa-mir-4663, hsa-mir-4691,
hsa-mir-4731, hsa-mir-4749, hsa-mir-4751, hsa-mir-4797, hsa-mir-499a, hsa-mir-5009, hsa-mir-5094, hsa-mir-5582, hsa-mir-5584, hsa-mir-5585, hsa-mir-585, hsa-mir-590, hsa-mir-591, hsa-mir-614, hsa-mir-648, hsa-mir-6719, hsa-mir-6734, hsa-mir-6751, hsa-mir-6752, hsa-mir-6766, hsa-mir-6783, hsa-mir-6791, hsa-mir-6797, hsa-mir-6809, hsa-mir-6823,
hsa-mir-6831, hsa-mir-6855, hsa-mir-6859-3, hsa-mir-6864, hsa-mir-6865, hsa-mir-6866, hsa-mir-6868, hsa-mir-6875, hsa-mir-6877, hsa-mir-6882, hsa-mir-6894, hsa-mir-6895, hsa-mir-7113, hsa-mir-762, hsa-mir-921, hsa-mir-940, hsa-mir-941-1, hsa-mir-941-2, hsa-mir-941-3, hsa-mir-941-4, hsa-mir-941-5, hsa-mir-942
